ZNF333 (zinc finger protein 333)
Homo sapiens, ChEA3 tissue library, heart

Content: genes co-expressed with the factor in samples of this tissue

Co-expressed genes (300):
ZNF44, SCAND2P, HERC1, INO80D, ZNF429, ZNF791, CDKL5, ARL17B, ZNF562, KLRD1, ZNF26, ZNF37A, ZNF37BP, SZT2, EFCAB6, MYO9A, MTRFR, MTO1, APOL4, ZNF546, KAT6B, ZNF780B, ZBTB25, ZNF283, HELB,
ZSCAN30, ZNF793, HNRNPA1P54, MORC3, ASXL2, ZNF570, SLC25A16, ZNF250, IYD, GIGYF2, ATAD2B, SMG1P3, GPATCH2L, AGO3, REV3L, ZNF680, RICTOR, TTC21B, GSTO2, ZNF483, TNRC6B, CYB5R5, MKLN1, ASH1L, WDFY3,
STK3, DENND6A, CCDC122, TRAF6, EFHC1, ZNF141, ZNF81, ZNF426, LONP2, N4BP2L2, CNKSR3, ZNF595, ANKRD44, ALPK1, ZNF790, MPV17L, C4BPB, FAM221A, ASB3, BIRC6, AL023806.1, TCEANC2, ZNF721, CEP43, TMEM212,
EPC1, DOP1A, CCDC30, ZNF235, ZNF543, ACKR2, TBC1D32, ZNF554, ZNF527, ZNF407, MAS1, SMG1P1, KRABD5, GK5, ERVW-1, CLN5, RELCH, MDM4, ZBTB8B, SPG11, ZC3H11D, FAM13A, AKR1B15, SFMBT2, ZNF586,
ZNF445, PCDHB11, PHC3, CEP350, ZNF573, ZNF431, ZNF563, UBN2, ZNF776, RAPGEF2, GDAP2, DPY19L2P2, MYCBP2, RP11-176H8.1, CRPPA, ZFX, PUS7L, GLIPR1L2, LRRC57, ITK, KYNU, NR2C2, FAM227A, HYCC2, NLRC3,
LATS1, MTMR12, DLG2, LNPEP, ZNF674, SPATA6L, SMG1P5, RP11-58E21.1, ITPR1, TBC1D5, MTPAP, ZNF549, KMT2C, PCDHA4, ZDHHC15, DNHD1, GON4L, SMG1, FANCC, POLK, CTCFL, TRPM7, ZZEF1, RORA, RP11-705C15.2,
USP8, FNIP1, DMAC2L, ANKRD36C, CCDC171, DDX60L, SAG, CNOT4, MIA2, C6orf163, RP11-9J18.1, NPFFR1, MBD5, RP11-455G16.1, RP1-76C18.1, SLC12A6, CHM, CCDC144BP, ZNF493, USP45, SMARCA2, RP11-444E17.6, ZNF548, FRY, KLF8,
SHISA9, RAB11FIP1P1, ZFP14, UBR2, MCM9, PDE6A, ZNF736, ADAM32, ZNF568, CHD6, SLC60A2, ZNF17, SIGLEC8, ZNF615, EFCAB13, STARD13, GDPGP1, POU5F2, PEX1, ZNF91, SRGAP1, RPH3A, RP11-536C10.3, ZNF224, RAPGEF6,
NPIPB4, EML1, ZNF844, TMEM33, OPHN1, ZNF717, ERCC6L2, STK33, HYKK, DMD, ZNF394, SH2D6, ZNF585B, WDFY2, TUT4, NKTR, RP11-1023L17.1, ELF2, DENND4C, MIDEAS, TMC2, SLC13A4, ANKAR, RP11-169L17.3, CEP112,
GPHN, TPH2, RP11-274B21.1, ZNF75D, ICA1L, MAGI1, MRPL42, ZNF788P, ATXN1, ILF2P1, ZNF782, DDHD1, ZNF236, ZNF234, NAPG, LY9, CTD-2265D6.2, FAM135A, ZNF780A, ZNF268, DGKE, KIR3DX1, SLC3A1, ZNF619, STOX2,
SSTR2, VPS8, KMT2E, NPHP3, CCDC127, ALS2, ZBTB20, RUFY2, SCAF8, NMNAT1, RALGAPA2, KIF6, IGFL4, ARFGEF1, KIAA2012, QTMAN, PCDHB13, UBR5, EMSY, SLC16A10, ZNF772, C8orf34, DLEU1, OTULIN, FAM47E,
HTRA4, NEMP2, ZNF470, NCOR1, MCPH1, ANGEL2, SYNE2, DRC8, BRAF, KCNB1, ABCC9, CTD-2245F17.3, RBMS3, ZNF487, ANKRD26, STAG3L5P, PTPRM, ZNF248, CREG2, CEP85L, FGD4, PPP4R1L, MAP3K2, BLTP1, SOS1
